Raja clavata: curated Gene Ontology annotations
Source: UniProt-GOA
Evidence codes: IDA direct assay

calcium ion binding (molecular function, GO:0005509)
- P02630 (Parvalbumin alpha): enables, IDA PMID:39584689
